Organism: Caenorhabditis elegans
Source: Gene Ontology annotations
Aspect: molecular function
Evidence codes: IEA electronic annotation; IGI genetic interaction

Genes annotated directly (5):
- fut-1 (Alpha-(1,3)-fucosyltransferase fut-1): enables, IGI with fut-6 PMID:23754284; IGI with fut-8 PMID:23754284; IGI with fut-6, fut-8 PMID:26002521; IGI with fut-6 PMID:26538210; 2 more
- fut-3 (Alpha-(1,3)-fucosyltransferase fut-3): enables, IEA
- fut-5 (Alpha-(1,3)-fucosyltransferase fut-5): enables, IEA
- fut-6 (Alpha-(1,3)-fucosyltransferase fut-6): enables, IGI with fut-1 PMID:23754284; IGI with fut-8 PMID:23754284; IGI with fut-1, fut-8 PMID:26002521; IGI with fut-1 PMID:26538210; 2 more
- fut-8 (Alpha-(1,6)-fucosyltransferase): enables, IGI with fut-1 PMID:23754284; IGI with fut-6 PMID:23754284; IGI with fut-1, fut-6 PMID:26002521; IGI with fut-1 PMID:26538210; 1 more

Further genes annotated to more specific terms (32):
B0205.4, BE10.3, C05E4.15, C06E1.7, C07E3.8, C14C6.3, C17A2.4, C18G1.8, C27D9.1, EGAP9.3, F10E7.1, F11A5.5, F17B5.6, F31F4.11, F31F4.17, F41D3.6, F53A2.11, F53C3.11, fut-2, pad-2, pfut-1, svh-11, T05A7.11, T05A7.13, T26E4.3,
T26E4.4, T26H5.8, T28A8.2, T28F2.1, W07G4.2, Y47D3A.1, Y71H2AM.14

GO term: fucosyltransferase activity
Catalysis of the transfer of a fucosyl group to an acceptor molecule, typically another carbohydrate or a lipid.
Identifier: GO:0008417
Parent terms: is a hexosyltransferase activity
Child terms with annotated genes: 3-galactosyl-N-acetylglucosaminide 4-alpha-L-fucosyltransferase activity (3); alpha-(1,2)-fucosyltransferase activity (20); alpha-(1->3)-fucosyltransferase activity (12); alpha-(1->6)-fucosyltransferase activity (1); peptide-O-fucosyltransferase activity (2)
